BARD1 (Homo sapiens): relations recorded in curated interaction databases

BARD1 interacts with ABAT (BIND) [PMID 15383276]; ABRAXAS1 (BioGRID) [PMID 19261748, 19261749, 25252691]; ACP1 (BioGRID) [PMID 22990118]; ADPRH (BIND) [PMID 15383276]; ADSS2 (BIND) [PMID 15383276]; AKAP8 (BioGRID) [PMID 22990118]; AKAP8L (BioGRID) [PMID 22990118]; AKIP1 (BioGRID) [PMID 22990118]; ALAS2 (BIND) [PMID 15383276]; ALPL (BIND) [PMID 15383276]; ANAPC10 (HPRD) [PMID 15383276]; AP1B1 (BioGRID) [PMID 22990118]; ASH2L (BioGRID) [PMID 22990118]; ATP1B1 (BioGRID) [PMID 22990118]; ATP1B3 (BioGRID) [PMID 22990118]; AURKA (DIP/BioGRID) [PMID 22110403, 22350409]; AURKB (BioGRID/HPRD) [PMID 19176389, 22350409]; AXIN2 (IntAct/BioGRID) [PMID 32296183]; BABAM2 (BioGRID) [PMID 14636569]; BCCIP (BioGRID) [PMID 22990118]; BCL2 (BioGRID) [PMID 26022179]; BCL3 (BioGRID/HPRD) [PMID 10362352]; BCLAF1 (BioGRID) [PMID 22990118]; BEND3 (BioGRID) [PMID 22990118]; BGLT3 (BioGRID) [PMID 32347575].
BARD1 interacts with BRCA1 (BIND/IntAct/DIP/BioGRID/HPRD) [PMID 8944023, 9342365, 9738006, 9788437, 9798686, 10026184 and 83 more]; BRCA2 (BioGRID/HPRD) [PMID 14636569, 16391231, 17664283, 19176389]; BRCC3 (BioGRID) [PMID 14636569, 17525341, 17664283]; BRD7 (BIND/IntAct/BioGRID/HPRD) [PMID 15383276]; BRIP1 (BioGRID) [PMID 16391231, 17664283, 18628483, 20451671, 25252691, 27399284]; CAP1 (BioGRID) [PMID 22990118]; CBX1 (IntAct/BioGRID) [PMID 21888893, 25634209]; CBX3 (BioGRID) [PMID 25634209, 30874560, 32347575]; CBX5 (BioGRID) [PMID 25634209]; CCAR1 (BioGRID) [PMID 22990118]; CCDC136 (IntAct/BioGRID) [PMID 25416956, 32296183]; CCDC85A (BioGRID) [PMID 33961781]; CCDC88A (BioGRID) [PMID 22990118]; CCNK (BioGRID) [PMID 22990118]; CCNT1 (BioGRID) [PMID 22990118]; CDK1 (BioGRID) [PMID 15665273]; CDK12 (BioGRID) [PMID 22990118]; CDK13 (BioGRID) [PMID 22990118]; CDK2 (BioGRID) [PMID 15665273]; CDK9 (BioGRID) [PMID 22990118, 28278048]; CDKN2AIP (BioGRID) [PMID 22990118]; CEP126 (IntAct) [PMID 15383276]; CEP70 (IntAct/BioGRID) [PMID 25416956]; CHD3 (BIND/IntAct/BioGRID) [PMID 15383276]; CIRBP (BioGRID) [PMID 22990118].
BARD1 interacts with CLASRP (BioGRID) [PMID 22990118]; CNTN4 (BioGRID) [PMID 22990118]; COL1A1 (BioGRID) [PMID 22990118]; COMMD1 (BioGRID) [PMID 22990118]; CORO2B (HPRD) [PMID 19176389]; CPSF2 (BioGRID) [PMID 22990118]; CPSF3 (BioGRID) [PMID 22990118]; CPSF6 (BioGRID) [PMID 22990118]; CSTF1 (IntAct/BioGRID/HPRD) [PMID 10477523, 11257228, 18842000, 20379136, 27591253, 28634376 and 1 more]; CSTF2 (IntAct/BioGRID/HPRD) [PMID 10477523, 11257228, 20379136]; DCAF16 (BioGRID) [PMID 22990118]; DCAF7 (BioGRID) [PMID 22990118]; DCAF8L2 (BioGRID) [PMID 35487060]; DCC (BioGRID) [PMID 22990118]; DDX20 (BioGRID) [PMID 22990118]; DDX39B (BioGRID) [PMID 22990118]; DDX50 (BioGRID) [PMID 22990118]; DHX57 (BioGRID) [PMID 22990118]; DNAI7 (BioGRID) [PMID 22990118]; DRG1 (BioGRID) [PMID 22990118]; DYRK1A (BioGRID) [PMID 22990118]; E2F1 (BIND) [PMID 12808131]; ELAVL1 (BioGRID) [PMID 19322201]; ELOA (BioGRID) [PMID 22990118]; ELP1 (BIND/IntAct/BioGRID/HPRD) [PMID 15383276].
BARD1 interacts with ERCC6L (BioGRID) [PMID 22990118]; ESR1 (BioGRID) [PMID 20060929, 25740706, 27977889]; EWSR1 (BioGRID/HPRD) [PMID 12183411]; EXOC5 (IntAct/BioGRID) [PMID 25416956]; EXOSC2 (BioGRID) [PMID 22990118]; FAM9B (IntAct/BioGRID) [PMID 25416956]; FANCD2 (BioGRID) [PMID 31180492]; FBXO44 (BioGRID) [PMID 23086937]; FBXO5 (BioGRID) [PMID 23086937]; FEZ1 (BIND/IntAct/BioGRID/HPRD) [PMID 15383276]; FKBP1A (BioGRID) [PMID 22990118]; FKBP2 (BioGRID) [PMID 22990118]; FKBP3 (BioGRID) [PMID 22990118]; FOXK2 (BioGRID) [PMID 25740706]; FUCA1 (BioGRID) [PMID 22990118]; GEMIN4 (BioGRID) [PMID 22990118]; GEMIN5 (BioGRID) [PMID 22990118]; GIT1 (BIND/IntAct/BioGRID/HPRD) [PMID 15383276]; GNPAT (BioGRID) [PMID 22990118]; GOLGA2 (IntAct/BioGRID) [PMID 25416956, 32296183]; GPRASP2 (BIND/IntAct/BioGRID) [PMID 15383276]; GTF3C1 (BioGRID) [PMID 22990118]; GTF3C4 (BioGRID) [PMID 22990118]; GTSE1 (BioGRID) [PMID 22990118]; H2AC20 (BioGRID) [PMID 19916563, 29180510, 37633270].
BARD1 interacts with H2AC4 (BioGRID) [PMID 33589814, 34321663]; H2AC8 (BioGRID) [PMID 33589814, 34321663]; H2AX (BioGRID) [PMID 12485996]; H2BC10 (IntAct/BioGRID) [PMID 25281560]; H2BC21 (BioGRID) [PMID 29180510, 35271311]; H2BC3 (BioGRID) [PMID 33589814]; H2BC4 (IntAct/BioGRID) [PMID 25281560]; H2BC6 (IntAct/BioGRID) [PMID 25281560]; H2BC7 (IntAct/BioGRID) [PMID 25281560]; H2BC8 (IntAct/BioGRID) [PMID 25281560]; H3-3A (BioGRID) [PMID 36089195]; H3-3B (BioGRID) [PMID 36089195]; H3C1 (IntAct/BioGRID) [PMID 25281560, 25634209, 36089195]; H3C10 (IntAct/BioGRID) [PMID 25281560, 25634209, 36089195]; H3C11 (IntAct/BioGRID) [PMID 25281560, 25634209, 36089195]; H3C12 (IntAct/BioGRID) [PMID 25281560, 25634209, 36089195]; H3C2 (IntAct/BioGRID) [PMID 25281560, 25634209, 36089195]; H3C3 (IntAct/BioGRID) [PMID 25281560, 25634209, 36089195]; H3C4 (IntAct/BioGRID) [PMID 25281560, 25634209, 36089195]; H3C6 (IntAct/BioGRID) [PMID 25281560, 25634209, 36089195]; H3C7 (IntAct/BioGRID) [PMID 25281560, 25634209, 36089195]; H3C8 (IntAct/BioGRID) [PMID 25281560, 25634209, 36089195]; H4C1 (BioGRID) [PMID 30804502]; H4C11 (BioGRID) [PMID 30804502]; H4C12 (BioGRID) [PMID 30804502].
BARD1 interacts with H4C13 (BioGRID) [PMID 30804502]; H4C14 (BioGRID) [PMID 30804502]; H4C15 (BioGRID) [PMID 30804502]; H4C16 (BioGRID) [PMID 30804502]; H4C2 (BioGRID) [PMID 30804502]; H4C3 (BioGRID) [PMID 30804502]; H4C4 (BioGRID) [PMID 30804502]; H4C5 (BioGRID) [PMID 30804502]; H4C6 (BioGRID) [PMID 30804502]; H4C8 (BioGRID) [PMID 30804502]; H4C9 (BioGRID) [PMID 30804502]; HAP1 (BIND/BioGRID/HPRD) [PMID 15383276]; HERC2 (BioGRID) [PMID 30279242]; HERC5 (BioGRID) [PMID 35671810]; HIC2 (BioGRID) [PMID 22990118]; HMGA1 (BioGRID) [PMID 35271311]; HMGN2 (BioGRID) [PMID 35271311]; HMGN5 (BioGRID) [PMID 35271311]; HMMR (DIP) [PMID 22110403]; HNF4A (BIND) [PMID 14988562]; HNRNPC (BioGRID) [PMID 22990118, 23585894]; HNRNPDL (BioGRID) [PMID 22990118]; HNRNPL (BioGRID) [PMID 28611215]; HNRNPLL (BioGRID) [PMID 22990118]; HNRNPUL1 (BioGRID) [PMID 22990118].
BARD1 interacts with HNRNPUL2 (BioGRID) [PMID 22990118]; HP1BP3 (BioGRID) [PMID 22990118]; HSF2BP (IntAct/BioGRID) [PMID 32296183]; HSPA14 (BioGRID) [PMID 22990118]; HSPA4 (BioGRID) [PMID 26022179]; IDI1 (BioGRID) [PMID 22990118]; IKZF1 (IntAct/BioGRID) [PMID 32296183]; ING5 (BIND/IntAct/BioGRID/HPRD) [PMID 15383276]; IRF9 (HPRD) [PMID 15383276]; JUN (IntAct) [PMID 25609649]; KAT5 (BIND/IntAct/BioGRID/HPRD) [PMID 15383276]; KAT7 (BIND/IntAct/BioGRID/HPRD) [PMID 15383276]; KBTBD7 (BIND/IntAct/BioGRID) [PMID 15383276]; KIFC3 (IntAct/BioGRID) [PMID 32296183]; KPNA3 (BioGRID) [PMID 22990118]; KPNB1 (BioGRID) [PMID 22990118]; KRI1 (BioGRID) [PMID 22990118]; KRT40 (IntAct/BioGRID) [PMID 25416956]; LARP1 (BioGRID) [PMID 22990118]; LARP7 (BioGRID) [PMID 22990118, 32726637]; LAS1L (BioGRID) [PMID 22990118]; LDOC1 (IntAct/BioGRID) [PMID 25416956, 31515488, 32296183]; LGALS3 (BioGRID) [PMID 22990118, 24755837]; LGALS8 (BioGRID) [PMID 22990118]; LRIF1 (BIND/IntAct/BioGRID) [PMID 15383276].
BARD1 interacts with LRRC41 (BioGRID) [PMID 22990118]; LUC7L (BioGRID) [PMID 22990118]; LUC7L2 (BioGRID) [PMID 22990118]; LUC7L3 (BioGRID) [PMID 22990118]; MACROH2A1 (BioGRID) [PMID 28564596]; MAGED1 (BioGRID) [PMID 27035619]; MAPK1 (BioGRID) [PMID 22990118]; MAX (BIND) [PMID 12808131]; MCM6 (BioGRID) [PMID 22990118]; MDC1 (IntAct/BioGRID/HPRD) [PMID 12611903, 29656893]; MED17 (BioGRID/HPRD) [PMID 12154023]; MEPCE (BioGRID) [PMID 22990118]; MFAP1 (BioGRID) [PMID 22990118]; MICAL3 (BioGRID) [PMID 22990118]; MKI67 (IntAct/BioGRID) [PMID 26949251]; MLH1 (BioGRID) [PMID 16391231]; MOB4 (BioGRID) [PMID 22990118]; MOV10 (BioGRID) [PMID 22990118]; MRE11 (BioGRID) [PMID 16391231]; MRPS22 (BioGRID) [PMID 22990118]; MSH2 (BioGRID) [PMID 11498787]; MSH3 (BioGRID) [PMID 11498787]; MSH6 (BioGRID) [PMID 11498787, 16391231]; MT-ND1 (BioGRID) [PMID 22990118]; MT2A (BioGRID) [PMID 22990118].
BARD1 interacts with MTA2 (BioGRID) [PMID 22990118]; MTUS2 (IntAct/BioGRID) [PMID 32296183]; MYC (BIND) [PMID 12808131]; NBN (BioGRID) [PMID 16391231]; NCAPD2 (BioGRID) [PMID 22990118]; NCBP1 (BioGRID) [PMID 22990118]; NFKB1 (BioGRID) [PMID 33024116]; NFKBIA (BioGRID) [PMID 10362352]; NKRF (BioGRID) [PMID 22990118]; NOL9 (BioGRID) [PMID 22990118]; NOM1 (BioGRID) [PMID 22990118]; NPC2 (BioGRID) [PMID 22990118]; NPM1 (BioGRID/HPRD) [PMID 15184379]; NPM3 (BioGRID) [PMID 22990118]; NR1H3 (BioGRID) [PMID 19164445, 24009820]; NR3C1 (BioGRID) [PMID 31182584]; NR5A1 (BioGRID) [PMID 21087664]; NSRP1 (BioGRID) [PMID 22990118]; NUMA1 (BioGRID) [PMID 35271311]; OLA1 (BioGRID) [PMID 24289923, 29858377]; OST4 (BioGRID) [PMID 35271311]; PARG (BioGRID) [PMID 25252691]; PARN (IntAct/BioGRID) [PMID 20379136]; PARP1 (BioGRID) [PMID 25252691]; PCBP2 (BioGRID) [PMID 22990118].
BARD1 interacts with PCNA (IntAct) [PMID 10477523]; PCYT1A (BioGRID) [PMID 22990118]; PDXK (BioGRID) [PMID 22990118]; PDZD8 (BioGRID) [PMID 22990118]; PGAM5 (BioGRID) [PMID 22990118]; PIAS1 (BioGRID) [PMID 22990118]; PIAS4 (BIND/IntAct/BioGRID/HPRD) [PMID 15383276]; PIN1 (IntAct/BioGRID) [PMID 31270457]; PNN (BioGRID) [PMID 22990118]; POLN (BioGRID) [PMID 26269593]; POLR1A (IntAct) [PMID 10477523]; POLR2A (BioGRID/HPRD) [PMID 12154023, 22990118, 29180510]; POLR2B (BioGRID) [PMID 22990118]; POLR2E (BioGRID) [PMID 22990118]; POLR2H (BioGRID) [PMID 17283126, 25436519]; POMZP3 (BioGRID) [PMID 22990118]; POU2F1 (HPRD) [PMID 11777930]; PPM1G (BioGRID) [PMID 22990118]; PPP1CC (BioGRID) [PMID 30344098]; PPP1R15A (IntAct) [PMID 29109149]; PRPF40A (BioGRID) [PMID 22990118]; PSMA7 (BioGRID) [PMID 22990118]; PTN (BIND/IntAct/BioGRID/HPRD) [PMID 15383276]; PUF60 (BioGRID) [PMID 22990118]; RABEP1 (IntAct/BioGRID) [PMID 32296183].
BARD1 interacts with RACK1 (BioGRID) [PMID 30617304]; RAD50 (BioGRID) [PMID 16391231]; RAD51 (IntAct/BioGRID) [PMID 14636569, 25252691, 28976962, 31270457, 32347575]; RARA (BioGRID) [PMID 15184379]; RBBP8 (BioGRID/HPRD) [PMID 10764811, 16391231, 20351172, 21335604, 25252691]; RBM17 (BioGRID) [PMID 22990118]; RBM22 (BioGRID) [PMID 22990118]; RBM25 (BioGRID) [PMID 22990118]; RBM39 (BioGRID) [PMID 22990118]; RELA (BioGRID) [PMID 12700228]; RFC2 (BioGRID) [PMID 22990118]; RNF8 (BioGRID) [PMID 27035619]; RNGTT (BioGRID) [PMID 22990118]; RPP30 (BioGRID) [PMID 22990118]; RPS20 (BioGRID) [PMID 22990118]; RRP1 (BioGRID) [PMID 22990118]; SAMHD1 (BioGRID) [PMID 22990118]; SCAF11 (BioGRID) [PMID 22990118]; SCAF4 (BioGRID) [PMID 22990118]; SELENBP1 (BioGRID) [PMID 22990118]; SETDB1 (BIND/IntAct/BioGRID/HPRD) [PMID 15383276]; SKIC8 (BioGRID) [PMID 22990118]; SKP2 (BioGRID) [PMID 23086937]; SLFN11 (BioGRID) [PMID 22990118]; SLX4 (BioGRID) [PMID 37071664].
BARD1 interacts with SMARCA2 (BioGRID) [PMID 27591253]; SMARCA4 (HPRD) [PMID 12154023]; SMARCB1 (BioGRID) [PMID 27591253]; SMC1A (BioGRID) [PMID 16391231]; SMCHD1 (BioGRID) [PMID 22990118]; SNRNP200 (BioGRID) [PMID 22990118]; SNRNP70 (BioGRID) [PMID 22990118]; SNRPB (BioGRID) [PMID 22990118]; SNRPC (BioGRID) [PMID 22990118]; SNX3 (BioGRID) [PMID 22990118]; SPAG5 (IntAct/BioGRID) [PMID 25416956]; SRPK1 (BioGRID) [PMID 22990118]; SRPK2 (BioGRID) [PMID 22990118]; SRRM1 (BioGRID) [PMID 22990118]; SRRM2 (BioGRID) [PMID 22990118]; SRSF1 (BioGRID) [PMID 22990118]; SRSF10 (BioGRID) [PMID 22990118]; SRSF2 (BioGRID) [PMID 22990118]; SRSF4 (BioGRID) [PMID 22990118]; SRSF5 (BioGRID) [PMID 22990118]; SRSF6 (BioGRID) [PMID 22990118]; SRSF7 (BioGRID) [PMID 22990118]; SRSF9 (BioGRID) [PMID 22990118]; SSB (BioGRID) [PMID 22990118]; STRAP (BioGRID) [PMID 22990118].
BARD1 interacts with SUPT5H (BioGRID) [PMID 22990118]; TACC1 (BioGRID) [PMID 19176389]; TBC1D1 (BioGRID) [PMID 22990118]; TCERG1 (BIND/IntAct/BioGRID) [PMID 15383276]; TERF1 (BioGRID) [PMID 28030839]; TERF2 (BioGRID) [PMID 28030839]; TFG (BioGRID) [PMID 24981860]; THRAP3 (BioGRID) [PMID 22990118]; TMEM248 (BioGRID) [PMID 22990118]; TNKS (BioGRID) [PMID 28030839]; TOP1 (BioGRID) [PMID 12549820]; TOP2B (BioGRID) [PMID 34610268]; TOPBP1 (BioGRID) [PMID 16391231]; TP53 (BIND/IntAct/BioGRID/HPRD) [PMID 14636569, 15782130, 21742769, 26022179]; TP53BP1 (IntAct/BioGRID) [PMID 29656893]; TPX2 (DIP) [PMID 22110403]; TRA2A (BioGRID) [PMID 22990118]; TRA2B (BioGRID) [PMID 22990118]; TRAF1 (IntAct/BioGRID) [PMID 25416956, 32296183]; TRAPPC11 (BioGRID) [PMID 22990118]; TRAPPC8 (BioGRID) [PMID 22990118]; TRMT1L (BioGRID) [PMID 22990118]; TSR1 (BioGRID) [PMID 22990118]; TUBG1 (BioGRID) [PMID 29858377]; TULP2 (BioGRID) [PMID 22990118].
BARD1 interacts with U2AF1 (BioGRID) [PMID 22990118]; U2AF2 (BioGRID) [PMID 22990118]; U2SURP (BioGRID) [PMID 22990118]; UBC (BioGRID) [PMID 27977889]; UBE2D1 (BioGRID) [PMID 11278247, 12485996, 12890688, 14636569, 19916563, 24507701]; UBE2D2 (BioGRID) [PMID 12431996]; UBE2D3 (BioGRID) [PMID 11927591, 12438698, 15905410, 17283126, 20351172, 21532592 and 6 more]; UBE2E1 (BioGRID) [PMID 21965653]; UBE2E2 (BioGRID) [PMID 21965653]; UBE2E3 (BioGRID) [PMID 21965653]; UBE2K (BioGRID) [PMID 21965653]; UBE2N (BioGRID) [PMID 21965653]; UBE2T (BioGRID) [PMID 33542213]; UBE2U (IntAct/BioGRID) [PMID 19690564]; UBE2W (BioGRID) [PMID 21965653, 25436519]; UBE3A (BioGRID) [PMID 12890688]; UBR5 (BioGRID) [PMID 22990118]; UBXN1 (BioGRID) [PMID 20351172]; UIMC1 (IntAct/BioGRID) [PMID 17525341, 19615732]; UNC13B (BioGRID) [PMID 22990118]; USP15 (BioGRID) [PMID 30874560]; USP25 (BioGRID) [PMID 35143098]; VCP (BioGRID) [PMID 29180510]; VPS35 (BioGRID) [PMID 35271311]; WDR26 (BioGRID) [PMID 22990118].
BARD1 interacts with WDR33 (BioGRID) [PMID 22990118]; WDR5 (BioGRID) [PMID 22990118]; WRN (BioGRID) [PMID 16714450]; XIST (BioGRID) [PMID 12419249]; XRCC5 (BioGRID) [PMID 18936166, 22990118]; XRCC6 (BIND/IntAct/BioGRID) [PMID 15782130, 22990118]; YBX1 (BioGRID) [PMID 22990118]; YWHAZ (BioGRID) [PMID 22990118]; ZFP64 (BioGRID) [PMID 22990118]; ZHX1 (BIND/IntAct/BioGRID) [PMID 15383276]; ZNF121 (BioGRID) [PMID 22990118]; ZNF655 (IntAct/BioGRID) [PMID 32296183]; ZNF768 (BioGRID) [PMID 22990118].
BARD1 is in a complex with ABRAXAS1 (CORUM) [PMID 17525340]; BABAM2 (IntAct) [PMID 12442171, 12485996, 14636569, 14681455, 16707425, 24832651]; BACH1 (CORUM) [PMID 16391231, 17525340]; BRCA1 (IntAct/CORUM) [PMID 10477523, 11257228, 11504724, 11573085, 12442171, 12485996 and 9 more]; BRCA2 (IntAct/CORUM) [PMID 12442171, 12485996, 14636569, 14681455, 16391231, 16707425 and 1 more]; BRCC3 (IntAct) [PMID 12442171, 12485996, 14636569, 14681455, 16707425, 24832651]; CSTF1 (CORUM) [PMID 10477523]; CSTF2 (CORUM) [PMID 10477523, 11257228]; CSTF3 (CORUM) [PMID 10477523]; MLH1 (CORUM) [PMID 16391231]; MRE11 (CORUM) [PMID 16391231]; MSH6 (CORUM) [PMID 16391231]; NBN (CORUM) [PMID 16391231]; POLR2A (CORUM) [PMID 15886201]; RAD50 (CORUM) [PMID 16391231]; RAD51 (IntAct/CORUM) [PMID 12442171, 12485996, 14636569, 14681455, 16707425, 24832651 and 1 more]; RBBP8 (CORUM) [PMID 16391231, 17525340]; TOPBP1 (CORUM) [PMID 16391231]; TP53 (CORUM) [PMID 15782130]; UBE2D3 (CORUM) [PMID 12732733]; UBE2L3 (CORUM) [PMID 12732733]; UIMC1 (CORUM) [PMID 17525340]; XRCC6 (CORUM) [PMID 15782130].